Transcription factor: SUT2 (Sut2p)
Organism: Saccharomyces cerevisiae
Source: TFLink, small- and large-scale evidence

Targets (169):
ABF2, ABP1, ADD66, AGE2, AIM6, ALD3, ALD4, ALD6, AQR1, ARA1, ARC35, ARO9, ARP2, ASF1, ASP3-1, ATP4, AYR1, BAT2, BMH2, BSC1, BUD8, CAR2, CBP3, CCS1, CDA1,
CDC21, CDC3, CIT1, CKS1, CLN1, COX5A, COX6, CRP1, CWC22, CWP1, CYT1, DBR1, DCS1, DMA2, DOT5, DSE3, DSN1, ECL1, ECM1, ERF2, ERG11, ERG20, ERG27, ERJ5, ETR1,
FAA1, FHN1, FRE4, FRT1, FUS1, GAS3, GAT2, GCV1, GCV2, GCV3, GOS1, GTR1, GVP36, GYP6, HAP4, HIF1, HIS2, HMO1, ICT1, IRA2, IZH4, KIN1, LAP2, LAS21, LSM3,
LSP1, MDH1, MDJ1, MEF1, MGA1, MIC27, MMS22, MPD2, MRP1, MRP51, MRP8, MRPL10, MRPL8, MRPL9, MRPS9, MSC6, MSN4, MSS1, MSS51, NCE102, NDE2, NET1, NIT3, NNF1, NPR1,
NRG1, OCH1, OLE1, OPY1, PAL1, PCL1, PEX13, PEX14, PGA1, PHB2, PHO11, PHO12, PHO5, PHO85, PIL1, PRE5, PRE6, PRR2, PRY2, PTC7, PTR2, PUP2, PUT2, PXA1, QCR6,
RAS2, RCK2, RFA2, RFC3, RHO3, RHO5, ROT1, RPN8, RRP7, RSM19, RTK1, SAP30, SCP1, SCS7, SCT1, SED1, SHP1, SIC1, SIS1, SLM2, SMB1, SSU1, STB1, SUT2, SVS1,
SWI1, TIM21, TIM50, TIP41, TOS4, TOS6, TSC10, UBP7, UBX4, UGP1, UPC2, VHR2, VHS3, WHI2, YML6, YOX1, YPT10, ZIM17, ZRT1
